microRNA: hsa-miR-6882-5p
Species: Homo sapiens
Database: DIANA-TarBase v9

Targets supported by HITS-CLIP (54):
HECTD1, VPS35, SLC33A1, HSP90AB1, CAPN1, PGRMC1, IRS2, AFF4, PDE1A, GRIN2B, UBE2R2, NCKAP1, KIAA0232, KCTD12, ENSG00000284952, PPP1CC, ZEB2, LRP12, SNIP1, NBEA, MCFD2, SPATA2, LRRC49, MEMO1, PIP4P1,
USP10, AGO4, XPR1, ZNF451, SLC38A1, MAPK9, BRD7, CCNYL1, EPHA3, AGO2, COX7A2, SIK2, RALBP1, TRIB1, MGAT4B, PWP1, ZNF512B, SNX3, MSMO1, BTBD3, RTN2, DDHD1, KLHL32, DYNC1H1, PTPRZ1,
EDEM3, BTBD7, BHLHE22, SLC1A2
